primary ovarian insufficiency 1
Xenopus laevis, Alliance of Genome Resources disease annotations

A primary ovarian insufficiency that has material basis in premutations in the FMR1 gene on chromosome Xq27.3, within a region defined as POF1 (Xq26-q28).

Identifier: DOID:0080857
Synonyms: FMR1-related primary ovarian insufficiency; fragile X-associated primary ovarian insufficiency; Fragile X Premature Ovarian Failure; POF1; premature ovarian failure 1
Parent terms: is a X-linked monogenic disease; is a primary ovarian insufficiency
Evidence codes: IEA electronic annotation

Associated genes (2):
- fmr1.L (fragile X messenger ribonucleoprotein 1 L homeolog): implicated via orthology, IEA based on FMR1 (Hsa)
- fmr1.S (fragile X messenger ribonucleoprotein 1 S homeolog): implicated via orthology, IEA based on FMR1 (Hsa)
